Organism: Homo sapiens
Source: miEAA, NPInter mature

microRNAs (31):
hsa-miR-17-3p, hsa-miR-20b-3p, hsa-miR-875-3p, hsa-miR-10a-3p, hsa-miR-1245a, hsa-miR-519a-3p, hsa-miR-519d-3p, hsa-miR-20a-3p, hsa-miR-1180-3p, hsa-miR-526b-3p, hsa-miR-3202, hsa-miR-1252-5p, hsa-miR-1271-5p, hsa-miR-519c-3p, hsa-miR-608, hsa-miR-10b-3p, hsa-miR-206, hsa-miR-587, hsa-miR-339-3p, hsa-miR-182-3p, hsa-miR-106a-3p, hsa-miR-548d-3p, hsa-miR-106b-3p, hsa-miR-613, hsa-miR-9-3p,
hsa-miR-3125, hsa-miR-93-3p, hsa-miR-96-3p, hsa-miR-1-3p, hsa-miR-654-3p, hsa-miR-519b-3p

microRNA set: TSPAN9
